Cell type: Lymphocyte, Kidney
Species: Homo sapiens
Database: CellMarker 2.0
Cell Ontology: CL:0000542
Papers: Microvasculature partial endothelial mesenchymal transition in early posttransplant biopsy with acute tubular necrosis identifies poor recovery renal allografts. American journal of transplantation : official journal of the American Society of 2020 (PMID 32167213) | Harnessing Expressed Single Nucleotide Variation and Single Cell RNA Sequencing To Define Immune Cell Chimerism in the Rejecting Kidney Transplant. Journal of the American Society of Nephrology : JASN 2020 (PMID 32669324)
Tissue: Kidney
Condition: normal

Marker genes (2):
- CD3: experiment (PMID 32167213)
- CD52 (CD52 molecule): experiment (PMID 32669324)
